# response to oxidative stress (GO:0006979)

Organism: Homo sapiens
Source: miEAA, GO Annotations indirect mature

microRNAs (874):
hsa-let-7a-3p, hsa-let-7a-5p, hsa-let-7b-3p, hsa-let-7b-5p, hsa-let-7c-5p, hsa-let-7f-1-3p, hsa-let-7f-2-3p, hsa-miR-1-3p, hsa-miR-100-3p, hsa-miR-100-5p, hsa-miR-101-3p, hsa-miR-103a-2-5p, hsa-miR-103a-3p, hsa-miR-105-5p, hsa-miR-106a-5p, hsa-miR-106b-5p, hsa-miR-107, hsa-miR-10a-5p, hsa-miR-10b-5p, hsa-miR-1178-5p, hsa-miR-1179, hsa-miR-1180-5p, hsa-miR-1185-1-3p, hsa-miR-1185-2-3p, hsa-miR-1185-5p,
hsa-miR-1205, hsa-miR-122-5p, hsa-miR-1224-3p, hsa-miR-1224-5p, hsa-miR-1225-3p, hsa-miR-1226-3p, hsa-miR-1229-3p, hsa-miR-1233-5p, hsa-miR-1237-5p, hsa-miR-124-3p, hsa-miR-1245a, hsa-miR-1245b-3p, hsa-miR-1247-3p, hsa-miR-1252-5p, hsa-miR-1255a, hsa-miR-1255b-5p, hsa-miR-1257, hsa-miR-125a-3p, hsa-miR-125a-5p, hsa-miR-125b-1-3p, hsa-miR-125b-5p, hsa-miR-126-3p, hsa-miR-126-5p, hsa-miR-1260a, hsa-miR-1260b,
hsa-miR-1261, hsa-miR-1265, hsa-miR-1266-3p, hsa-miR-1271-3p, hsa-miR-1273c, hsa-miR-1273h-5p, hsa-miR-1275, hsa-miR-1277-5p, hsa-miR-1279, hsa-miR-128-3p, hsa-miR-1286, hsa-miR-1289, hsa-miR-129-1-3p, hsa-miR-129-2-3p, hsa-miR-129-5p, hsa-miR-1290, hsa-miR-1291, hsa-miR-1295b-3p, hsa-miR-1299, hsa-miR-1301-5p, hsa-miR-1303, hsa-miR-1304-3p, hsa-miR-130a-3p, hsa-miR-130b-3p, hsa-miR-130b-5p,
hsa-miR-132-3p, hsa-miR-1321, hsa-miR-1324, hsa-miR-133b, hsa-miR-135b-3p, hsa-miR-137-3p, hsa-miR-138-2-3p, hsa-miR-138-5p, hsa-miR-140-3p, hsa-miR-141-3p, hsa-miR-141-5p, hsa-miR-142-5p, hsa-miR-143-3p, hsa-miR-144-3p, hsa-miR-145-5p, hsa-miR-1468-3p, hsa-miR-148a-3p, hsa-miR-148b-3p, hsa-miR-149-3p, hsa-miR-149-5p, hsa-miR-150-3p, hsa-miR-152-5p, hsa-miR-153-3p, hsa-miR-1537-5p, hsa-miR-155-3p,
hsa-miR-155-5p, hsa-miR-1587, hsa-miR-15a-5p, hsa-miR-15b-5p, hsa-miR-16-5p, hsa-miR-17-3p, hsa-miR-17-5p, hsa-miR-181a-5p, hsa-miR-181b-5p, hsa-miR-181c-5p, hsa-miR-181d-5p, hsa-miR-1825, hsa-miR-1827, hsa-miR-183-3p, hsa-miR-184, hsa-miR-185-3p, hsa-miR-185-5p, hsa-miR-186-5p, hsa-miR-187-5p, hsa-miR-188-3p, hsa-miR-188-5p, hsa-miR-18a-3p, hsa-miR-1908-5p, hsa-miR-1909-3p, hsa-miR-190a-3p,
hsa-miR-190a-5p, hsa-miR-190b-5p, hsa-miR-191-5p, hsa-miR-1910-3p, hsa-miR-1915-3p, hsa-miR-192-3p, hsa-miR-192-5p, hsa-miR-193a-3p, hsa-miR-193b-3p, hsa-miR-193b-5p, hsa-miR-195-5p, hsa-miR-196a-3p, hsa-miR-196a-5p, hsa-miR-196b-5p, hsa-miR-1976, hsa-miR-199a-3p, hsa-miR-199a-5p, hsa-miR-199b-5p, hsa-miR-19a-3p, hsa-miR-19b-3p, hsa-miR-200a-3p, hsa-miR-200a-5p, hsa-miR-200b-3p, hsa-miR-200b-5p, hsa-miR-200c-3p,
hsa-miR-203a-3p, hsa-miR-203b-5p, hsa-miR-204-5p, hsa-miR-205-5p, hsa-miR-206, hsa-miR-20a-5p, hsa-miR-20b-5p, hsa-miR-21-3p, hsa-miR-211-3p, hsa-miR-2110, hsa-miR-2113, hsa-miR-2115-5p, hsa-miR-212-5p, hsa-miR-214-3p, hsa-miR-215-5p, hsa-miR-216a-3p, hsa-miR-216a-5p, hsa-miR-216b-3p, hsa-miR-216b-5p, hsa-miR-217-5p, hsa-miR-218-5p, hsa-miR-219b-3p, hsa-miR-22-3p, hsa-miR-221-3p, hsa-miR-221-5p,
hsa-miR-222-3p, hsa-miR-222-5p, hsa-miR-223-5p, hsa-miR-224-5p, hsa-miR-2276-3p, hsa-miR-2276-5p, hsa-miR-2392, hsa-miR-23b-3p, hsa-miR-24-3p, hsa-miR-2467-3p, hsa-miR-25-3p, hsa-miR-26a-5p, hsa-miR-26b-5p, hsa-miR-27a-3p, hsa-miR-27a-5p, hsa-miR-27b-3p, hsa-miR-28-3p, hsa-miR-2909, hsa-miR-296-3p, hsa-miR-297, hsa-miR-29a-3p, hsa-miR-29c-3p, hsa-miR-301a-3p, hsa-miR-301b-3p, hsa-miR-302a-3p,
hsa-miR-302a-5p, hsa-miR-302b-3p, hsa-miR-302c-3p, hsa-miR-302d-3p, hsa-miR-302e, hsa-miR-302f, hsa-miR-30a-5p, hsa-miR-30b-3p, hsa-miR-30b-5p, hsa-miR-30c-5p, hsa-miR-30d-5p, hsa-miR-30e-5p, hsa-miR-31-5p, hsa-miR-3117-5p, hsa-miR-3125, hsa-miR-3126-5p, hsa-miR-3127-5p, hsa-miR-3133, hsa-miR-3135a, hsa-miR-3135b, hsa-miR-3144-3p, hsa-miR-3148, hsa-miR-3151-3p, hsa-miR-3155a, hsa-miR-3155b,
hsa-miR-3156-3p, hsa-miR-3160-3p, hsa-miR-3161, hsa-miR-3162-5p, hsa-miR-3163, hsa-miR-3167, hsa-miR-3173-3p, hsa-miR-3174, hsa-miR-3177-5p, hsa-miR-3180-5p, hsa-miR-3184-5p, hsa-miR-3185, hsa-miR-3187-3p, hsa-miR-3190-5p, hsa-miR-3191-5p, hsa-miR-3192-3p, hsa-miR-3192-5p, hsa-miR-3198, hsa-miR-32-3p, hsa-miR-32-5p, hsa-miR-320a-3p, hsa-miR-326, hsa-miR-329-3p, hsa-miR-329-5p, hsa-miR-330-5p,
hsa-miR-331-3p, hsa-miR-335-5p, hsa-miR-338-3p, hsa-miR-339-5p, hsa-miR-33a-5p, hsa-miR-33b-5p, hsa-miR-340-5p, hsa-miR-342-3p, hsa-miR-34a-3p, hsa-miR-34a-5p, hsa-miR-34b-3p, hsa-miR-3529-5p, hsa-miR-3605-5p, hsa-miR-3606-5p, hsa-miR-3609, hsa-miR-3611, hsa-miR-3612, hsa-miR-3613-3p, hsa-miR-3614-5p, hsa-miR-3617-3p, hsa-miR-3619-5p, hsa-miR-362-3p, hsa-miR-362-5p, hsa-miR-3620-5p, hsa-miR-3621,
hsa-miR-3622a-5p, hsa-miR-3622b-5p, hsa-miR-363-3p, hsa-miR-3652, hsa-miR-3658, hsa-miR-365a-3p, hsa-miR-365b-3p, hsa-miR-3662, hsa-miR-3663-5p, hsa-miR-3664-5p, hsa-miR-3666, hsa-miR-3667-3p, hsa-miR-367-3p, hsa-miR-3674, hsa-miR-3679-5p, hsa-miR-3680-3p, hsa-miR-3680-5p, hsa-miR-3681-3p, hsa-miR-3683, hsa-miR-3688-3p, hsa-miR-3689a-3p, hsa-miR-3689b-3p, hsa-miR-3689c, hsa-miR-369-3p, hsa-miR-3692-3p,
hsa-miR-371a-3p, hsa-miR-371a-5p, hsa-miR-371b-5p, hsa-miR-372-3p, hsa-miR-372-5p, hsa-miR-373-3p, hsa-miR-373-5p, hsa-miR-374a-5p, hsa-miR-374b-3p, hsa-miR-374b-5p, hsa-miR-374c-5p, hsa-miR-375-3p, hsa-miR-377-3p, hsa-miR-377-5p, hsa-miR-378a-3p, hsa-miR-378a-5p, hsa-miR-378b, hsa-miR-378c, hsa-miR-378d, hsa-miR-378e, hsa-miR-378f, hsa-miR-378h, hsa-miR-378i, hsa-miR-378j, hsa-miR-379-5p,
hsa-miR-380-5p, hsa-miR-382-3p, hsa-miR-382-5p, hsa-miR-383-5p, hsa-miR-3911, hsa-miR-3915, hsa-miR-3916, hsa-miR-3918, hsa-miR-3924, hsa-miR-3926, hsa-miR-3928-3p, hsa-miR-3929, hsa-miR-3934-5p, hsa-miR-3941, hsa-miR-3974, hsa-miR-3977, hsa-miR-409-3p, hsa-miR-421, hsa-miR-422a, hsa-miR-423-5p, hsa-miR-424-5p, hsa-miR-4257, hsa-miR-4260, hsa-miR-4262, hsa-miR-4270,
hsa-miR-4271, hsa-miR-4273, hsa-miR-4279, hsa-miR-4280, hsa-miR-4282, hsa-miR-4284, hsa-miR-4292, hsa-miR-4294, hsa-miR-4295, hsa-miR-4300, hsa-miR-4308, hsa-miR-4309, hsa-miR-4310, hsa-miR-4311, hsa-miR-4314, hsa-miR-4319, hsa-miR-4325, hsa-miR-433-3p, hsa-miR-433-5p, hsa-miR-4330, hsa-miR-4418, hsa-miR-4423-3p, hsa-miR-4423-5p, hsa-miR-4427, hsa-miR-4430,
hsa-miR-4432, hsa-miR-4433a-3p, hsa-miR-4435, hsa-miR-4436b-5p, hsa-miR-4438, hsa-miR-4441, hsa-miR-4443, hsa-miR-4446-3p, hsa-miR-4448, hsa-miR-4451, hsa-miR-4460, hsa-miR-4464, hsa-miR-4468, hsa-miR-4474-5p, hsa-miR-4476, hsa-miR-4477a, hsa-miR-4478, hsa-miR-4480, hsa-miR-4482-3p, hsa-miR-4487, hsa-miR-4488, hsa-miR-4492, hsa-miR-4496, hsa-miR-4498, hsa-miR-449a,
hsa-miR-449b-5p, hsa-miR-4508, hsa-miR-450a-2-3p, hsa-miR-450a-5p, hsa-miR-450b-5p, hsa-miR-4511, hsa-miR-451a, hsa-miR-451b, hsa-miR-4524a-3p, hsa-miR-4524a-5p, hsa-miR-4524b-5p, hsa-miR-4533, hsa-miR-4536-5p, hsa-miR-454-3p, hsa-miR-455-3p, hsa-miR-4635, hsa-miR-4638-3p, hsa-miR-4640-5p, hsa-miR-4645-3p, hsa-miR-4649-3p, hsa-miR-4650-3p, hsa-miR-4653-3p, hsa-miR-4658, hsa-miR-4665-5p, hsa-miR-4667-5p,
hsa-miR-4674, hsa-miR-4677-5p, hsa-miR-4680-3p, hsa-miR-4681, hsa-miR-4684-5p, hsa-miR-4689, hsa-miR-4691-5p, hsa-miR-4694-3p, hsa-miR-4695-5p, hsa-miR-4696, hsa-miR-4697-5p, hsa-miR-4698, hsa-miR-4699-3p, hsa-miR-4699-5p, hsa-miR-4700-5p, hsa-miR-4701-5p, hsa-miR-4704-3p, hsa-miR-4709-3p, hsa-miR-4716-5p, hsa-miR-4717-3p, hsa-miR-4718, hsa-miR-4719, hsa-miR-4720-5p, hsa-miR-4721, hsa-miR-4722-3p,
hsa-miR-4722-5p, hsa-miR-4723-5p, hsa-miR-4725-3p, hsa-miR-4726-3p, hsa-miR-4726-5p, hsa-miR-4728-3p, hsa-miR-4728-5p, hsa-miR-4731-5p, hsa-miR-4733-3p, hsa-miR-4735-5p, hsa-miR-4739, hsa-miR-4742-3p, hsa-miR-4748, hsa-miR-4751, hsa-miR-4753-3p, hsa-miR-4755-3p, hsa-miR-4755-5p, hsa-miR-4756-5p, hsa-miR-4757-3p, hsa-miR-4757-5p, hsa-miR-4764-3p, hsa-miR-4764-5p, hsa-miR-4768-3p, hsa-miR-4768-5p, hsa-miR-4772-3p,
hsa-miR-4775, hsa-miR-4777-5p, hsa-miR-4779, hsa-miR-4781-3p, hsa-miR-4781-5p, hsa-miR-4786-5p, hsa-miR-4789-5p, hsa-miR-4790-3p, hsa-miR-4795-3p, hsa-miR-4796-3p, hsa-miR-4796-5p, hsa-miR-4798-3p, hsa-miR-4799-3p, hsa-miR-4802-5p, hsa-miR-483-3p, hsa-miR-483-5p, hsa-miR-484, hsa-miR-485-5p, hsa-miR-488-3p, hsa-miR-490-3p, hsa-miR-494-3p, hsa-miR-495-3p, hsa-miR-496, hsa-miR-497-3p, hsa-miR-497-5p,
hsa-miR-498-5p, hsa-miR-4999-5p, hsa-miR-499a-3p, hsa-miR-499b-3p, hsa-miR-5001-3p, hsa-miR-5001-5p, hsa-miR-5003-3p, hsa-miR-5004-5p, hsa-miR-5006-3p, hsa-miR-5008-3p, hsa-miR-5008-5p, hsa-miR-5009-3p, hsa-miR-500b-3p, hsa-miR-500b-5p, hsa-miR-501-5p, hsa-miR-5011-5p, hsa-miR-504-5p, hsa-miR-505-3p, hsa-miR-506-5p, hsa-miR-507, hsa-miR-508-5p, hsa-miR-5088-5p, hsa-miR-5089-5p, hsa-miR-509-3-5p, hsa-miR-509-5p,
hsa-miR-5092, hsa-miR-5093, hsa-miR-510-3p, hsa-miR-510-5p, hsa-miR-511-3p, hsa-miR-512-3p, hsa-miR-513a-5p, hsa-miR-513c-5p, hsa-miR-514b-5p, hsa-miR-516a-3p, hsa-miR-516b-3p, hsa-miR-5187-3p, hsa-miR-518c-5p, hsa-miR-518d-5p, hsa-miR-518e-5p, hsa-miR-518f-3p, hsa-miR-518f-5p, hsa-miR-5193, hsa-miR-5195-3p, hsa-miR-5197-3p, hsa-miR-5197-5p, hsa-miR-519a-3p, hsa-miR-519a-5p, hsa-miR-519b-3p, hsa-miR-519b-5p,
hsa-miR-519c-3p, hsa-miR-519c-5p, hsa-miR-519d-3p, hsa-miR-520a-3p, hsa-miR-520a-5p, hsa-miR-520b-3p, hsa-miR-520c-3p, hsa-miR-520c-5p, hsa-miR-520d-3p, hsa-miR-520e-3p, hsa-miR-520f-5p, hsa-miR-520g-3p, hsa-miR-520h, hsa-miR-521, hsa-miR-522-5p, hsa-miR-523-5p, hsa-miR-525-5p, hsa-miR-526a-5p, hsa-miR-526b-3p, hsa-miR-526b-5p, hsa-miR-532-3p, hsa-miR-542-3p, hsa-miR-543, hsa-miR-544a, hsa-miR-544b,
hsa-miR-548a-3p, hsa-miR-548ac, hsa-miR-548ag, hsa-miR-548ah-5p, hsa-miR-548ai, hsa-miR-548aj-5p, hsa-miR-548ar-3p, hsa-miR-548at-5p, hsa-miR-548aw, hsa-miR-548az-3p, hsa-miR-548b-3p, hsa-miR-548ba, hsa-miR-548bb-3p, hsa-miR-548d-3p, hsa-miR-548e-3p, hsa-miR-548f-3p, hsa-miR-548f-5p, hsa-miR-548g-5p, hsa-miR-548h-3p, hsa-miR-548s, hsa-miR-548v, hsa-miR-548x-5p, hsa-miR-548z, hsa-miR-550a-3-5p, hsa-miR-550a-5p,
hsa-miR-550b-2-5p, hsa-miR-551b-5p, hsa-miR-557, hsa-miR-5571-5p, hsa-miR-5572, hsa-miR-5579-5p, hsa-miR-558, hsa-miR-5580-3p, hsa-miR-5582-3p, hsa-miR-5582-5p, hsa-miR-5584-5p, hsa-miR-5587-5p, hsa-miR-5588-5p, hsa-miR-5589-5p, hsa-miR-5590-5p, hsa-miR-5591-5p, hsa-miR-563, hsa-miR-567, hsa-miR-568, hsa-miR-5680, hsa-miR-5683, hsa-miR-5688, hsa-miR-5690, hsa-miR-5698, hsa-miR-570-3p,
hsa-miR-570-5p, hsa-miR-576-3p, hsa-miR-577, hsa-miR-582-3p, hsa-miR-582-5p, hsa-miR-583, hsa-miR-586, hsa-miR-588, hsa-miR-590-3p, hsa-miR-591, hsa-miR-592, hsa-miR-595, hsa-miR-597-5p, hsa-miR-599, hsa-miR-600, hsa-miR-603, hsa-miR-607, hsa-miR-6070, hsa-miR-6077, hsa-miR-6080, hsa-miR-6083, hsa-miR-6086, hsa-miR-6089, hsa-miR-6090, hsa-miR-610,
hsa-miR-6124, hsa-miR-6128, hsa-miR-6131, hsa-miR-6132, hsa-miR-615-3p, hsa-miR-616-5p, hsa-miR-619-3p, hsa-miR-619-5p, hsa-miR-622, hsa-miR-623, hsa-miR-625-3p, hsa-miR-628-5p, hsa-miR-632, hsa-miR-637, hsa-miR-640, hsa-miR-642a-3p, hsa-miR-642a-5p, hsa-miR-642b-3p, hsa-miR-6499-3p, hsa-miR-650, hsa-miR-6500-3p, hsa-miR-6501-3p, hsa-miR-6501-5p, hsa-miR-6502-5p, hsa-miR-6503-3p,
hsa-miR-6505-5p, hsa-miR-6506-5p, hsa-miR-6508-3p, hsa-miR-6509-3p, hsa-miR-6511a-5p, hsa-miR-6511b-5p, hsa-miR-6512-3p, hsa-miR-6513-3p, hsa-miR-6514-5p, hsa-miR-6516-5p, hsa-miR-654-3p, hsa-miR-655-3p, hsa-miR-660-3p, hsa-miR-663a, hsa-miR-664a-3p, hsa-miR-664b-5p, hsa-miR-665, hsa-miR-6718-5p, hsa-miR-6720-5p, hsa-miR-6722-3p, hsa-miR-6726-5p, hsa-miR-6727-3p, hsa-miR-6728-3p, hsa-miR-6730-3p, hsa-miR-6734-3p,
hsa-miR-6737-3p, hsa-miR-6738-3p, hsa-miR-6739-3p, hsa-miR-6741-5p, hsa-miR-6744-3p, hsa-miR-6746-5p, hsa-miR-6747-3p, hsa-miR-6749-3p, hsa-miR-6750-3p, hsa-miR-6750-5p, hsa-miR-6751-5p, hsa-miR-6753-3p, hsa-miR-6753-5p, hsa-miR-6754-5p, hsa-miR-6755-3p, hsa-miR-6758-5p, hsa-miR-6759-3p, hsa-miR-676-5p, hsa-miR-6764-3p, hsa-miR-6764-5p, hsa-miR-6771-5p, hsa-miR-6775-3p, hsa-miR-6778-3p, hsa-miR-6778-5p, hsa-miR-6779-5p,
hsa-miR-6780a-5p, hsa-miR-6780b-5p, hsa-miR-6782-5p, hsa-miR-6783-5p, hsa-miR-6785-5p, hsa-miR-6787-3p, hsa-miR-6787-5p, hsa-miR-6790-3p, hsa-miR-6790-5p, hsa-miR-6791-3p, hsa-miR-6791-5p, hsa-miR-6792-3p, hsa-miR-6794-3p, hsa-miR-6798-5p, hsa-miR-6799-5p, hsa-miR-6801-5p, hsa-miR-6802-5p, hsa-miR-6803-5p, hsa-miR-6805-5p, hsa-miR-6806-5p, hsa-miR-6808-5p, hsa-miR-6809-3p, hsa-miR-6809-5p, hsa-miR-6811-5p, hsa-miR-6814-5p,
hsa-miR-6815-3p, hsa-miR-6815-5p, hsa-miR-6817-3p, hsa-miR-6821-3p, hsa-miR-6822-5p, hsa-miR-6824-3p, hsa-miR-6824-5p, hsa-miR-6825-5p, hsa-miR-6827-5p, hsa-miR-6829-3p, hsa-miR-6832-3p, hsa-miR-6833-3p, hsa-miR-6836-3p, hsa-miR-6836-5p, hsa-miR-6837-3p, hsa-miR-6838-5p, hsa-miR-6839-5p, hsa-miR-6840-3p, hsa-miR-6843-3p, hsa-miR-6845-3p, hsa-miR-6846-5p, hsa-miR-6848-3p, hsa-miR-6848-5p, hsa-miR-6849-3p, hsa-miR-6856-3p,
hsa-miR-6856-5p, hsa-miR-6858-5p, hsa-miR-6859-5p, hsa-miR-6865-5p, hsa-miR-6866-3p, hsa-miR-6867-5p, hsa-miR-6868-3p, hsa-miR-6868-5p, hsa-miR-6870-5p, hsa-miR-6873-3p, hsa-miR-6873-5p, hsa-miR-6875-5p, hsa-miR-6876-5p, hsa-miR-6878-3p, hsa-miR-6883-5p, hsa-miR-6884-5p, hsa-miR-6886-3p, hsa-miR-6887-3p, hsa-miR-6889-3p, hsa-miR-6890-3p, hsa-miR-6891-5p, hsa-miR-6892-3p, hsa-miR-6893-5p, hsa-miR-6894-5p, hsa-miR-7-1-3p,
hsa-miR-7-2-3p, hsa-miR-7-5p, hsa-miR-708-5p, hsa-miR-7106-5p, hsa-miR-7107-3p, hsa-miR-7109-3p, hsa-miR-7109-5p, hsa-miR-711, hsa-miR-7110-3p, hsa-miR-7111-5p, hsa-miR-7113-5p, hsa-miR-7114-3p, hsa-miR-7151-5p, hsa-miR-7153-3p, hsa-miR-7154-3p, hsa-miR-7154-5p, hsa-miR-7155-5p, hsa-miR-7156-3p, hsa-miR-7156-5p, hsa-miR-7157-3p, hsa-miR-7157-5p, hsa-miR-7159-3p, hsa-miR-7160-5p, hsa-miR-7162-5p, hsa-miR-744-3p,
hsa-miR-744-5p, hsa-miR-758-5p, hsa-miR-760, hsa-miR-762, hsa-miR-764, hsa-miR-765, hsa-miR-766-3p, hsa-miR-766-5p, hsa-miR-769-5p, hsa-miR-770-5p, hsa-miR-7703, hsa-miR-7705, hsa-miR-7845-5p, hsa-miR-7847-3p, hsa-miR-7848-3p, hsa-miR-7851-3p, hsa-miR-7852-3p, hsa-miR-7854-3p, hsa-miR-7976, hsa-miR-8057, hsa-miR-8060, hsa-miR-8063, hsa-miR-8064, hsa-miR-8073, hsa-miR-8079,
hsa-miR-8089, hsa-miR-8485, hsa-miR-873-5p, hsa-miR-875-3p, hsa-miR-875-5p, hsa-miR-876-5p, hsa-miR-877-5p, hsa-miR-888-5p, hsa-miR-891a-3p, hsa-miR-892b, hsa-miR-892c-5p, hsa-miR-9-5p, hsa-miR-920, hsa-miR-921, hsa-miR-924, hsa-miR-92a-3p, hsa-miR-92b-3p, hsa-miR-93-5p, hsa-miR-940, hsa-miR-9500, hsa-miR-96-5p, hsa-miR-98-3p, hsa-miR-98-5p, hsa-miR-99a-5p
